Organism: Mus musculus
Source: Gene Ontology annotations
Aspect: molecular function
Evidence codes: IEA electronic annotation; ISO sequence orthology; ISS sequence or structural similarity

Genes annotated directly (4):
- Ddx3x (DEAD box helicase 3, X-linked): enables, ISO
- Fmr1 (fragile X messenger ribonucleoprotein 1): enables, ISS; ISO
- Fxr1 (FMR1 autosomal homolog 1): enables, ISS; IEA; ISO
- Hnrnpa1 (heterogeneous nuclear ribonucleoprotein A1): enables, ISO

GO term: RNA strand annealing activity
An activity that facilitates the formation of a complementary double-stranded RNA molecule.
Identifier: GO:0033592
Parent terms: is a single-stranded RNA binding; is a catalytic activity, acting on RNA; is a annealing activity
